MGI Mammalian Phenotype 2017
Organism: Mus musculus
Source: Enrichr
Each entry lists genes associated with a phenotype.

Csf1r, Galc, Gnptab, Psap, Ndufs4, Npc1, Pla2g6, Dock3 (MP:0010047 axonal spheroids)
Csf1r, Ddit4, Epb41l3 (MP:0010050 hypermyelination)
Trpm3, Ntrk1, Slc24a4, Trpa1, Cnga2 (MP:0010055 abnormal sensory neuron physiology)
Gstm5, Slc6a8, Maged1, Tdo2, Ube3a, Taar1, Slc6a3, Stx1a (MP:0010069 increased serotonin level)
Tph2, Ddc, Maged1, Celf6, Disc1, Slc18a2 (MP:0010070 decreased serotonin level)
Slc4a1, Prkab1, Abcg5 (MP:0010074 stomatocytosis)
Tgfb1, Sparc, Slc20a2, Nectin1, Fam20a, Amelx, Nfe2l2, Nectin3 (MP:0010096 abnormal incisor color)
Nrp1, Bmp4, Pdgfrb, Cbs, Gdf2, Lama1, Pomgnt1, Pax2 (MP:0010098 abnormal retinal blood vessel pattern)
Kcnc2, Zdhhc23, Atp2b1, Gpr158, Ctdspl (MP:0010102 increased caudal vertebrae number)
Slc9a3, Slc12a1, Nos1, Cldn2, Adcy6 (MP:0010108 abnormal renal water reabsorbtion)
Nppa, CYP4A11, Cldn2 (MP:0010109 abnormal renal sodium reabsorbtion)
Cldn4, Cldn16, Trpv5 (MP:0010111 abnormal renal calcium reabsorbtion)
Cyp26a1, Nog, Fgf10, Dact1 (MP:0010116 abnormal primitive urogenital sinus morphology)
Zfp568, Bmp4, Foxf1, Fgfr1, Trim28, Nodal, Ift38 (MP:0010117 abnormal lateral plate mesoderm morphology)
Kl, Ghrhr, Il6, Cnr1, Dll1 (MP:0010119 abnormal bone mineral density)
Tgfb1, Agtrap, Klf3 (MP:0010127 hypervolemia)
Tgfb1, Npr3, Aip (MP:0010128 hypovolemia)
Cdk6, Dnajc11, Foxn1 (MP:0010129 increased DN1 thymic pro-T cell number)
Prkch, Cdk6, Syk, Mcm4, Ikzf1 (MP:0010130 decreased DN1 thymic pro-T cell number)
Tle4, Bcl11a, Zbtb1, Ikzf1, Msi2 (MP:0010132 decreased DN2 thymocyte number)
Rnf168, Ptprc, Cdk6, Syk, Cd3e, Vav1, Rag2 (MP:0010133 increased DN3 thymocyte number)
Tsc22d3, Zbtb1, Ikzf1 (MP:0010134 decreased DN3 thymocyte number)
Prkch, Ptprc, Cdk6, Zbtb1 (MP:0010136 decreased DN4 thymocyte number)
Mtap, Pip, Tusc2, Tk1, Ssbp2, Chd2 (MP:0010138 arteritis)
Chrna4, Chrm5, Lrrk2, Oprk1, Slc6a3 (MP:0010149 abnormal synaptic dopamine release)
Ccp110, Napa, Ulk4, Foxj1, E2f5, Rnd3, Pdcd6ip, Bicd2 (MP:0010152 abnormal brain ependyma morphology)
Gjc2, Zfp365, Eif2b5, Tnfrsf21, Mgat5b, Pten (MP:0010160 increased oligodendrocyte number)
Srebf2, Hfe, Sc5d, Apoe, Mbp, Dhcr7 (MP:0010161 decreased brain cholesterol level)
Spta1, Sgms2, Slc11a2, Rasa3, Ank1, Sptb (MP:0010163 hemolysis)
Dlg4, Ulk2, Gtf2ird1, Emc7 (MP:0010166 increased response to stress-induced hyperthermia)
Drd1, Drd2, Socs7 (MP:0010167 decreased response to stress-induced hyperthermia)
Cebpd, Ccne1, Brca1, Robo1 (MP:0010173 increased mammary gland epithelial cell proliferation)
Pygo2, Med1, THUMPD3-AS1, Dgat1, Brca1, Igfbp7, Pgr, Neat1 (MP:0010174 decreased mammary gland epithelial cell proliferation)
Ppp1r15a, Hba, Slc40a1, Steap3, Ahsp, Tspan33, Hbb-b1 (MP:0010175 leptocytosis)
Klb, Padi4, Nox4, Havcr2, Ticam1, Il17rb (MP:0010181 decreased susceptibility to weight loss)
Pnp, Id3, Scarf1 (MP:0010186 increased T follicular helper cell number)
Ccbe1, Gjb2, Flt4 (MP:0010194 absent lymphatic vessels)
Efemp2, Ercc2, Alx4, Gata3, CTSV (MP:0010202 focal dorsal hair loss)
Stag1, Fen1, Nabp2, Cep63, Rtel1 (MP:0010207 abnormal telomere morphology)
Serpine2, Plau, Plat, Plg, Tfpi (MP:0010211 abnormal acute phase protein level)
